Set: NFKB1
Species: Homo sapiens
Database: Harmonizome dataset MotifMap Predicted Transcription Factor Targets
Description: nuclear factor of kappa light polypeptide gene enhancer in B-cells 1. This gene encodes a 105 kD protein which can undergo cotranslational processing by the 26S proteasome to produce a 50 kD protein. The 105 kD protein is a Rel protein-specific transcription inhibitor and the 50 kD protein is a DNA binding subunit of the NF-kappa-B (NFKB) protein complex. NFKB is a transcription regulator that is activated by various intra- and extra-cellular stimuli such as cytokines, oxidant-free radicals, ultraviolet irradiation, and bacterial or viral products. Activated NFKB translocates into the nucleus and stimulates the expression of genes involved in a wide variety of biological functions. Inappropriate activation of NFKB has been associated with a number of inflammatory diseases while persistent inhibition of NFKB leads to inappropriate immune cell development or delayed cell growth. Two transcript variants encoding different isoforms have been found for this gene. [provided by RefSeq, Sep 2009] (NCBI Entrez Gene Database, 4790)
Set type: transcription factor
Association: target gene-transcription factor associations predicted using known transcription factor binding site motifs
Measurement: association by computational motif search

Genes (16):
- PCDH1 (protocadherin 1)
- GRIN2D (glutamate ionotropic receptor NMDA type subunit 2D)
- PIGV (phosphatidylinositol glycan anchor biosynthesis class V)
- ATG16L2 (autophagy related 16 like 2)
- MIR615 (microRNA 615)
- MIR4734 (microRNA 4734)
- PRKCD (protein kinase C delta)
- P2RX3 (purinergic receptor P2X 3)
- EGR2 (early growth response 2)
- FTHL17 (ferritin heavy chain like 17)
- SLC24A3 (solute carrier family 24 member 3)
- PDZD2 (PDZ domain containing 2)
- GATAD2A (GATA zinc finger domain containing 2A)
- MIR1915 (microRNA 1915)
- HNRNPL (heterogeneous nuclear ribonucleoprotein L)
- TRIB1 (tribbles pseudokinase 1)
